recurrent upper respiratory tract infections
Homo sapiens, Harmonizome dataset HPO Gene-Disease Associations

An increased susceptibility to upper respiratory tract infections as manifested by a history of recurrent upper respiratory tract infections (running ears - otitis, sinusitis, pharyngitis, tonsillitis). (Human Phenotype Ontology, HP_0002788)

Link: http://compbio.charite.de/hpoweb/showterm?id=HP:0002788
Set type: phenotype
Association: gene-phenotype associations by mapping disease genes to disease phenotypes
Measurement: association by data aggregation

Genes (67):
CD79B MGP CD79A ZMYND10 AICDA GNPTAB DNAI2 RFXANK UNC119 TNFRSF13B NME8 CFAP298 SCNN1B JAK3 TNFRSF13C CREBBP DNAAF1 TAPBP LRBA RFX5 HGSNAT ICOS PTPN22 PRPS1 ODAD2
DCLRE1C TNFRSF1A DNMT3B CXCR4 PNP CFI WAS DRC2 SGSH IGHM GALNS NCF4 OFD1 IL21R TAP2 NAGLU GNS ARSB SPAG1 RSPH4A DNAAF11 GLB1 RPGR ATM TAP1
CIITA DNAAF2 UNG RFXAP C1R ODAD1 HYDIN PLG SCNN1A ZBTB24 CD19 DNAAF5 SH2D1A SCNN1G NBN IL2RG ACP5
